Organism: Macaca mulatta
Source: Gene Ontology annotations
Aspect: molecular function
Evidence codes: IBA biological aspect of ancestor; IEA electronic annotation

Genes annotated directly (1):
- DBT: enables, IBA; IEA

GO term: dihydrolipoamide branched chain acyltransferase activity
Catalysis of the reaction: N(6)-[(R)-dihydrolipoyl]-L-lysyl-[protein] + 2-methylpropanoyl-CoA = N(6)-[(R)-S(8)-2-methylpropanoyldihydrolipoyl]-L-lysyl-[protein] + CoA. In addition to transferring the 2-methylpropanoyl group when acting on the oxoacid corresponding with valine, this activity also transfers the 3-methylbutanoyl and S-2-methylbutanoyl groups when acting on the oxo acids corresponding with leucine and isoleucine.
Identifier: GO:0043754
Synonyms: dihydrolipoamide branched chain transacylase activity; enzyme-dihydrolipoyllysine:2-methylpropanoyl-CoA S-(2-methylpropanoyl)transferase activity
Parent terms: is a acyltransferase activity, transferring groups other than amino-acyl groups
